GO term: inosine transport
Species: Homo sapiens
Database: Gene Ontology annotations
Description: The directed movement of the purine ribonucleoside inosine, also known as hypoxanthine riboside, into, out of or within a cell, or between cells, by means of some agent such as a transporter or pore.
Identifier: GO:0035340
Synonyms: hypoxanthine riboside transport
Parent terms: is a nucleoside transport
Aspect: biological process
Evidence codes: IDA direct assay; IEA electronic annotation

Genes annotated directly (4):
- SLC28A2 (solute carrier family 28 member 2): involved in, IDA (has target start location external side of plasma membrane; has target end location cytoplasmic side of plasma membrane; part of purine nucleoside transmembrane transport) PMID:10087507
- SLC29A1 (solute carrier family 29 member 1 (Augustine blood group)): involved in, IDA PMID:10722669; IDA PMID:12527552; IDA PMID:35790189; IEA
- SLC29A2 (solute carrier family 29 member 2): involved in, IDA PMID:10722669; IDA PMID:12527552; IDA PMID:16214850
- SLC29A3 (solute carrier family 29 member 3): involved in, IDA PMID:19164483; IDA PMID:28729424
